Organism: Mus musculus
Source: Enrichr library MGI Mammalian Phenotype 2017
Set type: genes associated with a phenotype

Genes (28):
- Matr3 (matrin 3)
- Tgfbr2 (transforming growth factor, beta receptor II)
- Tbx1 (T-box 1)
- Rere (arginine glutamic acid dipeptide (RE) repeats)
- Foxe3 (forkhead box E3)
- Tfap2a (transcription factor AP-2, alpha)
- Cfc1 (cryptic, EGF-CFC family member 1)
- Lrp2 (low density lipoprotein receptor-related protein 2)
- Ephb4 (Eph receptor B4)
- Crkl (Crk like proto-oncogene, adaptor protein)
- Ap2b1 (adaptor-related protein complex 2, beta 1 subunit)
- Cited2 (Cbp/p300-interacting transactivator, with Glu/Asp-rich carboxy-terminal domain, 2)
- Ift27 (intraflagellar transport 27)
- Nprl3 (nitrogen permease regulator-like 3)
- Hoxa1 (homeobox A1)
- Dnah5 (dynein, axonemal, heavy chain 5)
- Pitx2 (paired-like homeodomain transcription factor 2)
- Prrx1 (paired related homeobox 1)
- Ift140 (intraflagellar transport 140)
- Vangl2 (VANGL planar cell polarity 2)
- Tab1 (TGF-beta activated kinase 1/MAP3K7 binding protein 1)
- Eya1 (EYA transcriptional coactivator and phosphatase 1)
- Drc1 (dynein regulatory complex subunit 1)
- Foxh1 (forkhead box H1)
- Tgfbr1 (transforming growth factor, beta receptor I)
- Gbx2 (gastrulation brain homeobox 2)
- Chrd (chordin)
- Kat6a (K(lysine) acetyltransferase 6A)

Set: MP:0004113 abnormal aortic arch morphology
